Organism: Homo sapiens
Source: GeneSigDB
Tissue: Prostate
Study organism: Human
Platform: Custom cDNA Array
Source paper: PMID 15342375, Table31

Genes (38):
SLC43A1 H1-2 APOD ELP5 DTNA NPR3 ZNF511 F5 ABHD2 PAPOLA GLB1L2 RPL22L1 STXBP6 SHMT2 PCLAF FGF13 TRPM4 FGL1 MYBPC1 DAPK1 TRIO SDK1 LDB2 LUM KLHL23
MBOAT2 DNMT3A LY9 CDKN2C VWF PDLIM3 EPHA4 FASN MAPK10 SEL1L CAMKK2 HACD2 DLX2

Signature: Prostate_Ashida04_41genes
Table 3 Up-regulated genes in the transition from PIN to PC
